# autosomal recessive nonsyndromic deafness 93

Organism: Homo sapiens
Source: Alliance of Genome Resources disease annotations
Evidence codes: IAGP association of genotype and phenotype; IEA electronic annotation

An autosomal recessive nonsyndromic deafness that has material basis in mutation in the CABP2 gene on chromosome 11q13.

Associated genes (1):
- CABP2 (calcium binding protein 2): implicated, IAGP | implicated via orthology, IEA based on Cabp2 (Mmu)

Identifier: DOID:0110537
Synonyms: autosomal recessive deafness 93; AUTOSOMAL RECESSIVE NONSYNDROMIC HEARING LOSS 93; CABP2-RELATED CONDITION; CABP2-RELATED DISORDERS; DFNB93
Parent terms: is a autosomal recessive nonsyndromic deafness
